Organism: Bos taurus
Source: Gene Ontology annotations
Aspect: biological process
Evidence codes: IEA electronic annotation; ISS sequence or structural similarity

Genes annotated directly (1):
- OSR1 (odd-skipped related transcription factor 1): involved in, ISS; IEA

GO term: negative regulation of nephron tubule epithelial cell differentiation
Any process that decreases the frequency, rate or extent of nephron tubule epithelial cell differentiation.
Identifier: GO:0072183
Parent terms: is a regulation of nephron tubule epithelial cell differentiation; is a negative regulation of kidney development; is a negative regulation of epithelial cell differentiation involved in kidney development
Regulates: negatively regulates nephron tubule epithelial cell differentiation
